Organism: Macaca mulatta
Source: Gene Ontology annotations
Aspect: molecular function
Evidence codes: IBA biological aspect of ancestor; IEA electronic annotation

Genes annotated directly (1):
- CYP24A1 (cytochrome P450 family 24 subfamily A member 1): enables, IBA; IEA

GO term: 25-hydroxycholecalciferol-24-hydroxylase activity
Catalysis of the hydroxylation of C-24 of 25-hydroxycholecalciferol (25-hydroxyvitamin D3) to form 24(R),25-dihydroxycholecalciferol.
Identifier: GO:0008403
Synonyms: 25-hydroxyvitamin D3 24-hydroxylase activity
Parent terms: is a oxidoreductase activity, acting on paired donors, with incorporation or reduction of molecular oxygen; is a vitamin D 24-hydroxylase activity
